hsa00670 One carbon pool by folate
Homo sapiens, miEAA, miRWalk Pathways mature

microRNAs (45):
- hsa-miR-99b-5p
- hsa-miR-1-3p
- hsa-miR-215-5p
- hsa-miR-16-5p
- hsa-let-7b-5p
- hsa-miR-194-5p
- hsa-miR-744-5p
- hsa-miR-940
- hsa-miR-335-5p
- hsa-miR-106b-5p
- hsa-miR-320a-3p
- hsa-miR-24-3p
- hsa-miR-125b-5p
- hsa-miR-18a-3p
- hsa-miR-192-5p
- hsa-miR-17-3p
- hsa-miR-423-3p
- hsa-miR-124-3p
- hsa-miR-887-3p
- hsa-miR-1180-3p
- hsa-miR-26b-5p
- hsa-miR-186-5p
- hsa-let-7a-5p
- hsa-miR-155-5p
- hsa-miR-769-5p
- hsa-miR-93-3p
- hsa-miR-92a-3p
- hsa-miR-96-5p
- hsa-miR-15b-5p
- hsa-miR-30d-5p
- hsa-miR-324-5p
- hsa-miR-99a-5p
- hsa-miR-877-5p
- hsa-miR-193b-3p
- hsa-miR-935
- hsa-miR-34a-5p
- hsa-miR-342-3p
- hsa-miR-615-3p
- hsa-miR-421
- hsa-miR-103a-3p
- hsa-miR-30e-5p
- hsa-miR-484
- hsa-miR-10a-5p
- hsa-miR-29c-3p
- hsa-miR-503-5p
